CHEMBL412973
Homo sapiens, DSigDB

Evidence: Therapeutic Target Database

Inhibitor (4):
AVPR2, AVPR1A, OXTR, AVPR1B
